Gene set: hyal2
Organism: Homo sapiens
Source: Harmonizome dataset GeneRIF Biological Term Annotations
Set type: biological term
Association: gene-biological term associations from literature-supported statements describing functions of genes
Measurement: association by literature curation
hyaluronoglucosaminidase 2. This gene encodes a weak acid-active hyaluronidase. The encoded protein is similar in structure to other more active hyaluronidases. Hyaluronidases degrade hyaluronan, one of the major glycosaminoglycans of the extracellular matrix. Hyaluronan and fragments of hyaluronan are thought to be involved in cell proliferation, migration and differentiation. Although it was previously thought to be a lysosomal hyaluronidase that is active at a pH below 4, the encoded protein is likely a GPI-anchored cell surface protein. This hyaluronidase serves as a receptor for the oncogenic virus Jaagsiekte sheep retrovirus. The gene is one of several related genes in a region of chromosome 3p21.3 associated with tumor suppression. This gene encodes two alternatively spliced transcript variants which differ only in the 5' UTR.[provided by RefSeq, Mar 2010] (NCBI Entrez Gene Database, 8692)

Genes (10):
- BMP7 (bone morphogenetic protein 7)
- CTDSPL (CTD small phosphatase like)
- HYAL1 (hyaluronidase 1)
- HYAL2 (hyaluronidase 2)
- ITGA9 (integrin subunit alpha 9)
- MSMB (microseminoprotein beta)
- MST1R (macrophage stimulating 1 receptor)
- NPRL2 (NPR2 like, GATOR1 complex subunit)
- NUF2 (NUF2 component of NDC80 kinetochore complex)
- RASSF1 (Ras association domain family member 1)
